Set: mantle zone of r9BM
Species: Mus musculus
Database: Enrichr library Allen Brain Atlas
Set type: genes expressed above or below the brain average in a brain structure
Resource: http://www.brain-map.org/

Up-regulated or higher (301):
Abca4, Abcb11, Abcc2, Abtb2, Acot8, Acsl1, Adam19, Adamts16, Adamts6, Agpat3, Aif1, Alox12, Angptl1, Ankmy1, Ano2, Aqp5, Aqr, Asb2, Atp1b4, Aurkb, Baz2b, Bpifa3, Bpifb2, Btbd1, C10ORF2,
C1ORF53, C3ORF52, C5ORF45, Calcb, Casp8ap2, Cass4, Cast, Catsperb, Ccdc34, Ccdc61, Ccr6, Cd300lg, Cdc42ep5, Cdkn2b, Cenpk, Cenpp, Chodl, Cideb, Clybl, Cndp1, Cnga4, Cnih3, Cnot6, Cnr2, Cop1,
Cpa5, Cradd, Creb3l1, Crh, Cst11, Ctrl, Ctsw, Dcn, Dcst1, Dcstamp, Dctd, Dhrs9, Dkk4, Dnajb7, Dnajc3, Dock11, Dpt, Dpy19l4, Dpysl4, Ebf2, Edem1, Efhd1, Elf4, Elmod3, Endog,
Entrep1, Fam170a, Fam170b, Fam76b, Fgf13, Fgf20, Fmn1, Frs3, Gabra6, Gabrg1, Gal, Galnt12, Gba1, Gbe1, Gbx2, Gcnt2, Gcnt3, Gfra3, Gja8, Gjd2, Gpn3, Gpr82, Gpsm3, Gpx7, Grin3b,
H1f8, H3c8, Hars2, Heatr6, Hnf4a, Hoxd4, Hs1bp3, Hspa13, Hspb1, Ift54, Iho1, Il12rb1, Il20ra, Insig1, Irak3, Itga11, Itga3, Itgae, Jkamp, Kcna6, Kcne3, Kcng1, Kcnj12, Kcp, Klhl15,
Klhl31, Kremen2, Krt32, Krtap15-1, Krtcap2, Layn, Lcmt2, Ldlr, Lgals1, Lgsn, Lhx5, Lipi, Lmo2, Lox, Lrrc10b, Lrrc34, Lrrc52, Lrriq4, Lsm14b, Ly6d, Ly75, Mapk12, Mast4, Mdc1, Mdk,
Med8, Mki67, Mlxipl, Mmp27, Mpz, Mr1, Mtap, Mtbp, Mtf2, Myh7, Myl12b, Myom3, Myot, Ncoa4, Ndufaf1, Nfatc2ip, Nfe2l2, Nipal4, Nlrp2, Nod2, Nox1, Npc1l1, Nsmce1, Ocm, Opn4,
Or52l1, Or6s1, Ostn, Ovca2, Palb2, Pard6g, Parvb, Pask, Patl2, Pax7, Pcbp3, Pcolce, Pcsk4, Pdcl, Pde4b, Pigw, Pkd1l1, Pla2g4a, Plin1, Plxna3, Pnma5, Polr2b, Pou2f1, Pou2f3, Pou4f1,
Pou4f3, Ppp1r3a, Prss21, Ptk7, Ptpmt1, Ptpn18, Ptprt, Pts, Rad9b, Rasgrp3, Rassf2, Rbm3, Rbm44, Rbm4b, Rbmx2, Rem1, Rims4, Rnf20, Rtkn, Rttn, Rufy4, Runx1, S100a10, Sack1e, Samd11,
Samd3, Saxo1, Sdr16c5, Selenov, Sell, Sema3d, Sema5b, Serpinb2, Setbp1, Sfn, Sfrp1, Shh, Shq1, Slamf9, Slc22a13, Slc22a3, Slc25a31, Slc38a9, SLCO6A1, Sncg, Snx22, Snx6, Snx8, Spag11b, Sprr1a,
St8sia4, Stac, Stk32a, Sycp3, Sytl4, Tada2a, Taf1d, Taf5, Tcfl5, Tent5d, Tex28, Tgm5, Tmc6, Tmem160, Tmem202, Tmem220, Tmf1, Tnni3, Tns2, Top2a, Tph2, Traf5, Tram2, Trappc1, Trip13,
Troap, Trpm1, Trpv1, Tshb, Tshz2, Tssc4, TTC30A, Ttll9, Ubqlnl, Unc93a, Utp15, Vrtn, Wfdc5, Wnt2b, Wnt4, Wnt8b, Wt1, Xcl1, Zc3h6, Zfp341, Zfp474, Zfp503, Zfp518a, Zfp786, ZNF362,
ZNF408

Down-regulated or lower (300):
Naa35, Ccnl2, Rrs1, Dgkk, Tex9, Togaram2, Nherf1, Fbxl20, Rnf122, Zfp512, Gon4l, Appl1, Arpc2, CES3, Fbxo4, Amz2, Gtpbp6, Trank1, Oaf, Nusap1, Isca1, Acot2, Mif4gd, Ndufa5, Wipi1,
Eif2b5, Carf, Cdk5rap3, Dcaf12, Kcnk4, Zbtb8a, Mark3, Whamm, Tmem222, Fbh1, Gatd1, Gga1, Gata1, Macroh2a1, Taf4, Usp32, Aebp2, Itm2a, Trit1, Hdhd5, Kdelr1, Mllt1, Dnaja3, Sirt6, Rbm8a,
Ccdc9, Chl1, Irf2bp1, Pigs, Dchs1, Tecpr1, Emilin1, Fkbp4, Ccdc91, Chst1, Calr, Rps3, Eya3, Naxd, Prokr1, Psmb3, Prrt4, Atf7ip, Tmem86a, Ctu1, Srrt, Dhrs7b, Hsd17b12, Rictor, Prcc,
Trim17, Pten, Psmc3ip, Ext2, Zgpat, Tdrkh, Osbpl2, Usp47, Usp26, FUT10, Mccc2, Prr11, Phf1, Cspg4, Serpinb11, Rbm12, Cmklr1, Sh2d5, Txnl4a, Narf, Usp3, Stk16, Lrrc2, Smtnl1, Myom1,
Bri3bp, Atp6v0d1, Slc37a3, Treh, Mrc1, Fcho1, Vav3, Doc2b, Armc9, Ppa2, Flot1, Pank3, Cars1, Pdzd4, Pdzd2, Ell, Smad7, Bicdl2, Cirbp, Itga4, Ppdpf, Ky, Sirt7, Ereg, Armc1,
Dcaf1, Spon1, Uqcr11, Nup107, Zfp46, Mprip, Rhot2, Btn2a2, Ccdc51, Rrp7a, Ccdc73, Epha5, Eif3c, Bcl7a, Rnf5, Pdhb, Ankrd7, Cdk5r2, Hsf5, Prss58, Cdc23, Fam81a, Sike1, Dock6, Eif4ebp1,
Zc3h12d, Creb3l2, Cenpw, Pik3r2, Plekhb1, Spag7, Tmie, Blk, Vasp, Fbxo21, Atat1, Deaf1, Kcnk16, Glyctk, Card6, Tmem150a, Rnmt, Grik2, Nono, Atad3a, Sys1, C2cd2l, Rexo1, Klhdc4, Tmem116,
Nudt3, Psors1c2, Psmd14, Rac1, Iffo2, Zcchc9, Sfi1, Fbxl12, Tnfrsf17, Tia1, Plcl2, Def8, Ust, Taf1a, Brox, Spata1, C19ORF70, Lbh, Gfra2, Taf8, Bbs9, Rnf145, Tbc1d10a, Copb1, Ankrd27,
Mnt, Mta2, Cwc27, Agpat1, Vps37d, Or14j1, Dgat2, Ctsa, Ahsa1, Scly, Flcn, Lztfl1, Gapvd1, Fam133b, Niban2, Mkrn2, Tmem134, Rcn3, Npepps, Mmp12, Fkbp1a, Mettl25b, Rassf10, Gde1, Chtf8,
Rrh, Miip, Hsbp1, Rps6kb2, Uaca, Farp2, Wdr37, Osbp2, FAHD2B, Ptk2, Maff, Rsl1d1, Armcx1, Mri1, ZNF7, St6gal1, Setd3, Gimap6, Pabir1, Dctn5, Alas1, Olfml3, Pcdh7, Arhgdib, Riok2,
Pus10, Fam161b, Ubl7, Trp53i11, Bcl2l14, Epha10, Med17, Sema3f, Med30, Rnf25, Taf6l, Mboat2, Gdap1l1, Tmem214, Tfeb, Cpox, Dhx8, Pf4, St3gal4, Cd47, C9ORF78, B3gat1, U2af2, Edc4, Pogk,
Pdzrn4, Trim60, Tmbim6, Nop14, Mdh2, Six2, C7ORF49, Ctps2, Ptprz1, Serpinf2, Pcdh1, Elk4, Bcap29, Dnaaf4, Derl1, Agbl5, Prdm16, Gsk3b, Fmo2, Gabra1, Ehhadh, Rpl22, Matr3, Xpo6, Ca5a
